GO term: sodium ion transport
Species: Rattus norvegicus
Database: Gene Ontology annotations
Description: The directed movement of sodium ions (Na+) into, out of or within a cell, or between cells, by means of some agent such as a transporter or pore.
Identifier: GO:0006814
Synonyms: sodium transport
Parent terms: is a metal ion transport
Child terms with annotated genes: renal sodium ion transport (18); sodium ion transmembrane transport (163)
Aspect: biological process
Evidence codes: IBA biological aspect of ancestor; IDA direct assay; IEA electronic annotation; IMP mutant phenotype; ISO sequence orthology; ISS sequence or structural similarity; TAS traceable author statement

Genes annotated directly (43):
- Slc12a3 (solute carrier family 12 member 3): involved in, IDA PMID:16887815; IMP PMID:8021284; ISS; ISO
- Asic3 (acid sensing ion channel subunit 3): acts upstream of or within, IDA PMID:9261094 | involved in, IMP PMID:9261094; IEA
- Scn7a (sodium voltage-gated channel alpha subunit 7): involved in, TAS PMID:1379737; IEA
- Slc4a4 (solute carrier family 4 member 4): acts upstream of or within, ISO | involved in, ISS; ISO
- Slc17a3 (solute carrier family 17 member 3): involved in, TAS PMID:12861119
- Cnga4 (cyclic nucleotide gated channel subunit alpha 4): involved in, IDA PMID:10377344
- Atp1a1 (ATPase Na+/K+ transporting subunit alpha 1): involved in, IDA PMID:12093728; IDA PMID:12531906; IDA PMID:16624992; IEA
- Slc8a1 (solute carrier family 8 member A1): acts upstream of or within, ISO | involved in, IDA PMID:9486131
- Slc9a3 (solute carrier family 9 member A3): acts upstream of or within, ISO | involved in, IDA PMID:11880335; IEA
- Catsper3 (cation channel, sperm associated 3): acts upstream of or within, ISO | involved in, IBA
- Slc9a5 (solute carrier family 9 member A5): involved in, IDA PMID:9933642; IEA
- Scnn1b (sodium channel epithelial 1 subunit beta): acts upstream of or within, ISO | involved in, IMP PMID:11773057; IDA PMID:15075188; IEA; ISO
- Atp1b1 (ATPase Na+/K+ transporting subunit beta 1): involved in, IDA PMID:16624992; IEA
- Atp1a2 (ATPase Na+/K+ transporting subunit alpha 2): involved in, IDA PMID:12093728; IDA PMID:16624992; IEA
- Slc20a1 (solute carrier family 20 member 1): involved in, IDA PMID:9528951
- Atp1a3 (ATPase Na+/K+ transporting subunit alpha 3): involved in, IDA PMID:12093728; IEA
- Scn10a (sodium voltage-gated channel alpha subunit 10): acts upstream of or within, ISO | involved in, IDA PMID:8538791; IEA
- Scnn1a (sodium channel epithelial 1 subunit alpha): acts upstream of or within, ISO | involved in, IEA; ISO
- Slc5a6 (solute carrier family 5 member 6): involved in, IBA
- Scn5a (sodium voltage-gated channel alpha subunit 5): acts upstream of or within, ISO | involved in, IEA; ISS; ISO
- Scn2b (sodium voltage-gated channel beta subunit 2): acts upstream of or within, ISO
- Slc4a11 (solute carrier family 4 member 11): involved in, IEA; ISO
- Slc5a5 (solute carrier family 5 member 5): involved in, IDA PMID:8559252; IBA
- Fgf13 (fibroblast growth factor 13): involved in, IEA; ISO
- Prss30 (protease, serine, 30): involved in, IDA PMID:14669991
- Slc13a1 (solute carrier family 13 member 1): involved in, IDA PMID:7690140; IBA
- Slc12a1 (solute carrier family 12 member 1): involved in, IDA PMID:16291577
- Slc23a1 (solute carrier family 23 member 1): involved in, ISS; ISO
- Cnga1 (cyclic nucleotide gated channel subunit alpha 1): involved in, ISS
- Slc8a3 (solute carrier family 8 member A3): involved in, IDA PMID:9486131
- Catsper4 (cation channel, sperm associated 4): acts upstream of or within, ISO | involved in, IBA
- Slc38a7 (solute carrier family 38, member 7): involved in, ISS; IEA; ISO
- Scn4a (sodium voltage-gated channel alpha subunit 4): acts upstream of or within, ISO | involved in, IDA PMID:20926383; TAS PMID:9613589; IEA
- Scn2a (sodium voltage-gated channel alpha subunit 2): acts upstream of or within, ISO | involved in, IDA PMID:2442385; IEA
- Slc12a2 (solute carrier family 12 member 2): involved in, IMP PMID:12556450
- Slc8a2 (solute carrier family 8 member A2): involved in, IDA PMID:9486131
- Slc10a2 (solute carrier family 10 member 2): involved in, TAS PMID:11509565
- Atp1a4 (ATPase Na+/K+ transporting subunit alpha 4): acts upstream of or within, ISO | involved in, TAS PMID:12112599; IEA
- Scn3b (sodium voltage-gated channel beta subunit 3): involved in, IDA PMID:10688874; IEA
- Scn8a (sodium voltage-gated channel alpha subunit 8): involved in, IDA PMID:9603190; IEA
- Cnga2 (cyclic nucleotide gated channel subunit alpha 2): involved in, IDA PMID:10377344
- Atp1b3 (ATPase Na+/K+ transporting subunit beta 3): involved in, IDA PMID:16624992; IEA
- Scnn1g (sodium channel epithelial 1 subunit gamma): acts upstream of or within, ISO | involved in, IMP PMID:11773057; IEA; ISO

Genes annotated directly: involved in, ISO (6):
Scn4b, Tmem43, Trpm3, Slc34a3, Slc9b2, Kcnq1

Genes annotated directly: acts upstream of or within, ISO | involved in, IEA (6):
Asic2 Scn11a Scn1a Slc9a1 Slc9a2 Slc9a8

Genes annotated directly: involved in, IEA (16):
- Atp1b2 (ATPase Na+/K+ transporting subunit beta 2)
- Asic5 (acid sensing ion channel subunit family member 5)
- Slc9a6 (solute carrier family 9 member A6)
- Scn1b (sodium voltage-gated channel beta subunit 1)
- Scn3a (sodium voltage-gated channel alpha subunit 3)
- Asic1 (acid sensing ion channel subunit 1)
- Asic4 (acid sensing ion channel subunit family member 4)
- Atp1b4 (ATPase Na+/K+ transporting family member beta 4)
- Atp12a (ATPase H+/K+ transporting non-gastric alpha2 subunit)
- Commd3 (COMM domain containing 3)
- Kcne3 (potassium voltage-gated channel subfamily E regulatory subunit 3)
- Scn9a (sodium voltage-gated channel alpha subunit 9)
- Slc9a9 (solute carrier family 9 member A9)
- Slc9a7 (solute carrier family 9 member A7)
- Atp4b (ATPase H+/K+ transporting subunit beta)
- Slc9a4 (solute carrier family 9 member A4)

Further genes annotated to more specific terms (119):
Ano6, Atp4a, Atp6v1b1, Cacna1g, Cacna1h, Cacna1i, Cftr, Chp1, Chp2, Clcnkb, Cnnm4, Edn1, Ednra, Ednrb, Fxyd2, Grin1, Grin2a, Guca2b, Hcn1, Hcn2, Hcn3, Hcn4, Kcnj1, Kcnk1, Kcnk3,
Kcnk9, Kcnq2, Klhl3, Maged2, Mcoln1, Mcoln3, Naglt1, Nalcn, Nalf1, Nherf1, Nppa, Osr1, Oxsr1, P2rx7, Pkd2l1, Slc13a2, Slc13a3, Slc13a4, Slc13a5, Slc17a1, Slc17a2, Slc17a4, Slc17a6, Slc17a7, Slc17a8,
Slc1a1, Slc1a2, Slc1a3, Slc1a6, Slc1a7, Slc20a2, Slc24a1, Slc24a2, Slc24a3, Slc24a4, Slc24a5, Slc28a3, Slc34a1, Slc34a2, Slc38a1, Slc38a2, Slc38a4, Slc38a5, Slc41a1, Slc41a3, Slc4a10, Slc4a5, Slc4a7, Slc4a8, Slc4a9,
Slc5a1, Slc5a10, Slc5a11, Slc5a2, Slc5a3, Slc5a4, Slc5a4b, Slc5a8, Slc5a9, Slc6a1, Slc6a11, Slc6a12, Slc6a13, Slc6a15, Slc6a16, Slc6a17, Slc6a18, Slc6a19, Slc6a2, Slc6a20a, Slc6a20b, Slc6a3, Slc6a4, Slc6a5, Slc6a6,
Slc6a7, Slc6a8, Slc6a9, Slc8b1, Slc9c1, Slc9c2, Stk39, Tmem65, Tpcn1, Tpcn2, Trpm4, Trpm5, Trpv3, Umod, Unc79, Unc80, Wnk1, Wnk3, Wnk4
